Organism: Dictyostelium discoideum
Source: Gene Ontology annotations
Aspect: molecular function
Evidence codes: IDA direct assay

Genes annotated directly (1):
- rasC (Ras GTPase): enables, IDA PMID:20660630

GO term: TORC2 complex binding
Binding to a TORC2 complex.
Identifier: GO:1904841
Synonyms: rapamycin and nutrient-insensitive TOR complex binding; TOR complex 2 binding; TORC 2 complex binding; TORC2 binding
Parent terms: is a protein-containing complex binding
